Organism: Saccharomyces cerevisiae S288C
Source: Gene Ontology annotations
Aspect: molecular function
Evidence codes: IMP mutant phenotype; IPI physical interaction

Genes annotated directly (4):
- ATG11 (autophagy protein ATG11): enables, IPI with ATG32 PMID:40899612
- ATG32 (mitophagy protein ATG32): enables, IMP PMID:27992522; IPI with ATG11 PMID:40899612
- PHB1 (prohibitin subunit PHB1): contributes to, IMP (has input ATG8) PMID:38964378
- PHB2 (prohibitin subunit PHB2): contributes to, IMP (has input ATG8) PMID:38964378

GO term: mitochondrion autophagosome adaptor activity
The binding activity of a molecule that brings together a mitochondrial membrane and an autophagosome membrane during mitophagy.
Identifier: GO:0140580
Synonyms: mitophagy receptor
Parent terms: is a autophagosome-membrane adaptor activity
